Curated Gene Ontology annotations of one organism
Evidence codes: EXP inferred from experiment; IDA direct assay; ISS sequence or structural similarity

N-acetyldiaminopimelate deacetylase activity (molecular function, GO:0050118)
- BMQ_1331 (N-acetyldiaminopimelate deacetylase): enables, IDA PMID:4962540

heme binding (molecular function, GO:0020037)
- BMQ_pBM50008 (Cytochrome P450 CYP107DY1): enables, IDA PMID:27816653

iron ion binding (molecular function, GO:0005506)
- BMQ_pBM50008: enables, IDA PMID:27816653

monooxygenase activity (molecular function, GO:0004497)
- BMQ_pBM50008: enables, IDA PMID:27816653

sulfoquinovose isomerase activity (molecular function, GO:0061593)
- sqvD (Sulfoquinovose isomerase): enables, EXP PMID:33036753

intracellular immature spore (cellular component, GO:0042763)
- gerW (Spore protein GerW): located in, ISS

plasma membrane (cellular component, GO:0005886)
- spoIIGA (Sporulation sigma-E factor-processing peptidase): located in, EXP PMID:9663680

L-lysine biosynthetic process (biological process, GO:0009085)
- BMQ_1331: involved in, IDA PMID:4962540

Organism: Priestia megaterium QM B1551
